Phenotype: small Rosenthal canal
Species: Mus musculus
Database: Mouse Genome Informatics, Mammalian Phenotype annotations of single-gene genotypes
Description: reduced size of the winding tube of the bony labyrinth that makes two and a half turns about the modiolus of the cochlea
Identifier: MP:0004306
Synonyms: small canalis spiralis cochleae; small cochlear canal
Parent terms: is a abnormal Rosenthal canal morphology

Genes whose perturbation gives this phenotype (1):
- Pou4f3 (POU domain, class 4, transcription factor 3): Pou4f3<tm1Rsd>/Pou4f3<tm1Rsd> PMID:10452377
